# chromosome, centromeric core domain

Organism: Candidozyma auris
Source: Gene Ontology annotations
Aspect: cellular component
Evidence codes: IEA electronic annotation

The innermost portion of the centromeric region of a chromosome, encompassing the core region of a chromosome centromere and the proteins that bind to it.

Genes annotated directly: located in, IEA (4):
B9J08_000133, B9J08_001009, B9J08_002137, B9J08_002521

Further genes annotated to more specific terms (4):
- B9J08_000309
- B9J08_004426
- B9J08_005042
- GLC7 (type 1 serine/threonine-protein phosphatase catalytic subunit GLC7)

Identifier: GO:0034506
Synonyms: chromosome, centromeric core region
Parent terms: is a chromosomal region; part of chromosome, centromeric region
Child terms with annotated genes: CENP-A containing chromatin (4)
